PMC7426400-Data Sheet 1.docx-15-CEBPD CEBPD
Homo sapiens, Enrichr library Rummagene transcription factors

Study: PMC7426400
Set type: gene sets mined from supplementary tables of open-access papers
Resource: https://rummagene.com/

Genes (10):
IRF1, GATA1, ZBTB7A, TBP, RFX5, EZH2, E2F6, SRF, NFYB, MTA3
